# abnormal placenta labyrinth size

Organism: Mus musculus (genes given as human orthologs)
Source: Harmonizome dataset MPO Gene-Phenotype Associations
Set type: phenotype
Association: gene-phenotype associations from phenotyping studies of knockout mice
Measurement: association by various assays depending on phenotype

anomaly in the size of the structure where embryonic blood vessels are surrounded by trophoblast cells and maternal blood (Mammalian Phenotype Ontology, MP_0011519)

Genes (43):
- AGO2 (argonaute RISC catalytic component 2)
- AKT1 (AKT serine/threonine kinase 1)
- ALKBH1 (alkB homolog 1, histone H2A dioxygenase)
- ARAP3 (ArfGAP with RhoGAP domain, ankyrin repeat and PH domain 3)
- C3 (complement C3)
- CDH1 (cadherin 1)
- CHM (CHM Rab escort protein)
- CITED1 (Cbp/p300 interacting transactivator with ED-rich tail 1)
- CSF2 (colony stimulating factor 2)
- DDX11 (DEAD/H-box helicase 11)
- DLK1 (delta like non-canonical Notch ligand 1)
- EGFR (epidermal growth factor receptor)
- ELAVL1 (ELAV like RNA binding protein 1)
- FZR1 (fizzy and cell division cycle 20 related 1)
- GAB1 (GRB2 associated binding protein 1)
- GCM1 (GCM transcription factor 1)
- GJB2 (gap junction protein beta 2)
- GJB3 (gap junction protein beta 3)
- GPC3 (glypican 3)
- GRB2 (growth factor receptor bound protein 2)
- HOXA13 (homeobox A13)
- IL10 (interleukin 10)
- ITGAV (integrin subunit alpha V)
- ITGB8 (integrin subunit beta 8)
- LAMA5 (laminin subunit alpha 5)
- LLGL2 (LLGL scribble cell polarity complex component 2)
- MAPK1 (mitogen-activated protein kinase 1)
- MAPK14 (mitogen-activated protein kinase 14)
- MLST8 (MTOR associated protein MLST8)
- MYC (MYC proto-oncogene, bHLH transcription factor)
- MYH9 (myosin heavy chain 9)
- NODAL (nodal growth differentiation factor)
- NSDHL (NAD(P) dependent 3-beta-hydroxysteroid dehydrogenase NSDHL)
- NUMB (NUMB endocytic adaptor protein)
- PAXIP1 (PAX interacting protein 1)
- PPARD (peroxisome proliferator activated receptor delta)
- PPARG (peroxisome proliferator activated receptor gamma)
- PTP4A2 (protein tyrosine phosphatase 4A2)
- RICTOR (RPTOR independent companion of MTOR complex 2)
- SSR3 (signal sequence receptor subunit 3)
- TTPA (alpha tocopherol transfer protein)
- UBR4 (ubiquitin protein ligase E3 component n-recognin 4)
- ZFP36L1 (ZFP36 like 1 zinc finger CCCH-type)

Link: http://www.informatics.jax.org/searches/Phat.cgi?id=MP:0011519
